Organism: Homo sapiens
Source: Human Protein Atlas

Genes (18):
- GMPPB (GDP-mannose pyrophosphorylase B)
- FKRP (fukutin related protein)
- CRPPA (CDP-L-ribitol pyrophosphorylase A)
- POMT1 (protein O-mannosyltransferase 1)
- POMGNT2 (protein O-linked mannose N-acetylglucosaminyltransferase 2 (beta 1,4-))
- FKTN (fukutin)
- RXYLT1 (ribitol xylosyltransferase 1)
- DPM3 (dolichyl-phosphate mannosyltransferase subunit 3, regulatory)
- DPM2 (dolichyl-phosphate mannosyltransferase subunit 2, regulatory)
- POMT2 (protein O-mannosyltransferase 2)
- GIPC1 (GIPC PDZ domain containing family member 1)
- B4GAT1 (beta-1,4-glucuronyltransferase 1)
- DPM1 (dolichyl-phosphate mannosyltransferase subunit 1, catalytic)
- LARGE1 (LARGE xylosyl- and glucuronyltransferase 1)
- B3GALNT2 (beta-1,3-N-acetylgalactosaminyltransferase 2)
- POMGNT1 (protein O-linked mannose N-acetylglucosaminyltransferase 1 (beta 1,2-))
- DAG1 (dystroglycan 1)
- POMK (protein O-mannose kinase)

Gene class: Dystroglycanopathy
